Organism: Homo sapiens
Source: Enrichr library DisGeNET
Set type: genes associated with a disease
Resource: https://www.disgenet.org

Genes (12):
NR3C1 NR3C2 CYP11B2 SCNN1G CYP11B1 CYP11A1 SCNN1B AIRE HSD3B2 AAAS NR0B1 HSD11B2

Set: Mineralocorticoid insufficiency
